Organism: Homo sapiens
Source: MSigDB 2026.2.Hs, Human Phenotype Ontology

Members (66):
ADPRS ARF1 ATXN7L3 ATXN8 ATXN8OS BCL11A CACNA1A CACNA1G CACNA2D2 CAPN1 CHD8 CHP1 CNTNAP2 COG3 COX20 CUL4B DAB1 DLG4 ELOVL5 FA2H FAR1 GJB1 GRID2 GTPBP2 HTT
ITPR1 KIF1A LMX1B LRRC7 MARS2 MME NPTX1 OPA1 PEX16 PEX2 PIGS PIK3R5 PLP1 PMPCA PNPLA6 POLR3B PRKCG QARS1 RAB3A RFC1 RNU12 RPS6KC1 SACS SCO2 SCYL1
SEPSECS SETX SLC39A8 SLC9A1 SNAPIN STXBP1 SYT14 TAF4 TDP1 TMEM240 TRPC3 TUBB VPS41 WDR4 WWOX XRCC4

Gene set: HP_CEREBELLAR_VERMIS_ATROPHY
Cerebellar vermis atrophy. Wasting (atrophy) of the vermis of cerebellum. [https://orcid.org/0000-0002-0736-9199]
Exact source: HP:0006855
